Organism: Drosophila melanogaster
Source: FlyEnrichr library GO Cellular Component 2018
Set type: genes annotated to a Gene Ontology cellular component

Genes (15):
eIF3h, eIF4H2, eIF4H1, RpS26, CG11726, mgr, eIF4B, Rbp6, CG15676, RpS23, CG8635, RpS29, PCID2, Upf2, Fmr1

Gene set: polysome (GO:0005844)
